Compounds and their targets, Probes & Drugs
Organism: Homo sapiens

Galangin 3-methyl ether: ABCB1 (biochemical pActivity 5.05)
PAFENOLOL: ABCB1 (biochemical pActivity 5.26)
PD217606: ABCB1 (biochemical pActivity 5.27)
PMID25991433-Compound-Q1: ABCB1 (biochemical pActivity 5.58; cellular pActivity 5.58); ABCC1 (cellular pActivity 5.6)
PD217649: ABCB1 (biochemical pActivity 5.66)
PD128411: ABCB1 (biochemical pActivity 5.86)
PD226227: ABCB1 (biochemical pActivity 6.0)
MMV009015: ABCB1 (biochemical pActivity 6.22; cellular pActivity 6.22)
XR-9456: ABCB1 (biochemical pActivity 6.44; cellular pActivity 6.14); ABCB1B (cellular pActivity 6.52); ABCG2 (cellular pActivity 5.4)
XR-9577: ABCB1 (biochemical pActivity 6.45; cellular pActivity 6.35); ABCG2 (cellular pActivity 6.14); ABCB1B (cellular pActivity 6.5)
PD137812: ABCB1 (biochemical pActivity 6.47; cellular pActivity 6.68); CYA (covalent; biochemical pActivity 4.74); HSPA2 (covalent)
WK-X-34: ABCB1 (biochemical pActivity 6.48; cellular pActivity 6.48); ABCG2 (cellular pActivity 6.03)
PD181926: ABCB1 (cellular pActivity 4.1); ABL1 (cellular pActivity 4.65); BCR (cellular pActivity 4.65)
PD091543: ABCB1 (cellular pActivity 4.4)
CAY10503: ABCB1 (cellular pActivity 4.43); ABL1 (cellular pActivity 4.41); BCR (cellular pActivity 4.41)
PD181124: ABCB1 (cellular pActivity 4.58); ABL1 (cellular pActivity 4.8); BCR (cellular pActivity 4.8)
PD091537: ABCB1 (cellular pActivity 4.6)
BRECANAVIR: ABCB1 (cellular pActivity 4.62); POL (inhibitor; drug target); GAG-POL (modulator)
DESMETHYLAZELASTINE: ABCB1 (cellular pActivity 4.65)
Praeruptorin B: ABCB1 (cellular pActivity 4.8)
PD091535: ABCB1 (cellular pActivity 4.85); DRD2 (cellular pActivity 5.2)
PD091505: ABCB1 (cellular pActivity 4.92)
PD242264: ABCB1 (cellular pActivity 4.92)
Lathyrol: ABCB1 (cellular pActivity 4.93)
PD091529: ABCB1 (cellular pActivity 5.0)
CHEMBL3092485: ABCB1 (cellular pActivity 5.02); ABCG2 (biochemical pActivity 6.59; cellular pActivity 7.08)
BENIDIPINE: ABCB1 (cellular pActivity 5.16)
PD091507: ABCB1 (cellular pActivity 5.17)
PD091541: ABCB1 (cellular pActivity 5.19)
Hancockiamide C: ABCB1 (cellular pActivity 5.19)
PD091533: ABCB1 (cellular pActivity 5.24); DRD2 (cellular pActivity 4.17)
PD091527: ABCB1 (cellular pActivity 5.28)
KR30031: ABCB1 (cellular pActivity 5.31)
PD218553: ABCB1 (cellular pActivity 5.32); ABCG2 (biochemical pActivity 7.3; cellular pActivity 5.99)
WAY-271002: ABCB1 (cellular pActivity 5.38)
GPV0057: ABCB1 (cellular pActivity 5.44)
PD092064: ABCB1 (cellular pActivity 5.5)
PD092074: ABCB1 (cellular pActivity 5.5)
Syringetin: ABCB1 (cellular pActivity 5.5)
PD091545: ABCB1 (cellular pActivity 5.58)
